# congenital disorder of glycosylation Ik

Organism: Danio rerio
Source: Alliance of Genome Resources disease annotations
Evidence codes: IEA electronic annotation

A congenital disorder of glycosylation I that is characterized by severe developmental and psychomotor delay, muscular hypotonia, intractable early-onset seizures, and microcephaly and has material basis in homozygous or compound heterozygous mutation in the gene encoding beta-1,4-mannosyltransferase on chromosome 16p13.

Associated genes (1):
- alg1 (ALG1 chitobiosyldiphosphodolichol beta-mannosyltransferase): implicated via orthology, IEA based on ALG1 (Hsa), ALG1 (Sce)

Identifier: DOID:0080563
Synonyms: ALG1-congenital disorder of glycosylation; ALG1-related condition; CDG1K; CDG Ik; CDGIk; congenital disorder of glycosylation 1k
Parent terms: is a congenital disorder of glycosylation type I; is a autosomal recessive disease
